Organism: Homo sapiens
Source: Harmonizome dataset Pathway Commons Protein-Protein Interactions
Set type: interacting protein
Association: protein-protein associations from low-throughput or high-throughput protein-protein interaction data
Measurement: association by data aggregation

Genes (93):
AMMECR1L, ANAPC15, ASXL1, AURKA, C1orf35, C8orf33, CALU, CCDC28A, CCNB3, CCNG1, CLIP4, CNOT8, CSNK2A2, CTTN, CYREN, DDX55, DENND6B, DNAJC8, DRAP1, DUX3, DYNC1I1, EBAG9, EHHADH, EIF1AY, ELOF1,
EPB41L4A, FGF12, FOS, GARIN6, GCC1, GLIPR2, GOLM1, HMGB2, HMGN3, HRAS, HYCC2, IFRD2, INTS3, IPPK, KANSL2, KDM4D, KLF3, MAP2, MAPKAPK3, MAPKAPK5, MSL3, NCBP3, NOC2L, NOL7, NOP16,
NOPCHAP1, NR4A1, OTUD6B, PCLO, PDAP1, PIN4, POLB, PPARG, PPP2R3B, PRR15, PSMD4, RABEPK, RAD51AP1, RPL22, RPL23A, RPL29, RPL30, RPL39L, RPS28, SART3, SERTAD1, SLAIN2, SPACA9, SPANXN4, SPC24,
SPRR4, SRP19, SRSF5, SRSF9, SUPT16H, TBC1D22B, TBCD, TERF1, TMA7, TMEM252, TRIM44, TTLL7, UBD, UBE2S, VCY, VRK1, WDR5, ZNF239

Gene set: DEXI
Dexi homolog (mouse).  (NCBI Entrez Gene Database, 28955)
Link: http://www.ncbi.nlm.nih.gov/gene/28955
